Organism: Homo sapiens
Source: Rat Genome Database disease ontology annotations
Evidence codes: ISO sequence orthology

Genes annotated directly (2):
- RNASEL (ribonuclease L): ISO PMID:27025250 | disease progression, ISO PMID:28003490
- CD40 (CD40 molecule): severity, ISO PMID:21360722

Disease: Animal Viral Hepatitis
INFLAMMATION of the LIVER in animals due to viral infection.
Identifier: DOID:9007899
Parent terms: is a viral hepatitis; is a Animal Hepatitis
